Kinase: MARK3 (microtubule affinity regulating kinase 3)
Organism: Homo sapiens
Source: KEA3, prePPI library
Content: binding partners predicted by PrePPI

Interacting proteins (441):
ABL2, MKNK1, PRKD1, EZR, PRKX, MAP3K8, MARK1, PNPLA2, MAP4K3, CDC25C, PRP4K, RPS6KB2, TGFBR1, MAP3K12, PRKCA, MLKL, APP, STK17A, TAOK3, FER, MAPK7, MAP3K21, VRK1, PKN3, NEK7,
CNBP, PAK5, PRKAA1, PKN2, PRKAA2, CLK2, SCYL1, CDK16, RHOA, CAMKK2, EIF2AK3, NOL11, STK32C, MYH9, AURKA, ACAP2, RPS6KA5, MAP3K4, PSKH2, SIK2, MITF, DCLK3, NRBP2, MAPK8IP3, CSNK2A3,
CDK8, CSK, HNRNPDL, NEK1, MAP3K3, PAK2, ALYREF, PTK2B, IBTK, BRAF, PRKCQ, MELK, USP9X, MAP4K2, SIK3, CUL4A, GRK4, TADA2A, MAST4, TESK1, DAPK2, MAPK10, KIT, ACVR2A, TSSK2,
PRKG2, KIF5B, YWHAG, CIT, IRAK1, MTCL1, IRAK2, MAP3K1, MAST2, YWHAH, SNRK, RASGRF1, KALRN, EGFR, MAP3K9, PRKCH, PRKCE, CUL1, PPFIA1, PRKACG, HNRNPA2B1, TCEA2, STK38, STK25, ULK4,
HECTD1, USP7, EP300, YWHAB, MAP3K14, DCLK1, ATM, ITK, GUCY2F, MAP4K4, SYK, CSNK1G3, STK11, HSPA4, ELAVL1, CSNK1E, PLK2, LIMK2, CASK, IGF1R, PLK1, PAK3, STK40, DVL2, CDK17,
STK31, PLK4, AKT2, PRKG1, PHKG1, RPS6KB1, STK36, STK33, BMX, STK35, PRKACB, MAPK13, AURKC, MAP2K5, CAPZA1, NEDD4L, PIM1, OXSR1, STK38L, TRIO, MINK1, JAK2, MAP3K7, PMPCB, ERBB2,
MAPK9, CCND3, CDK10, HDAC1, FEM1C, CAMK1D, PHKG2, LCK, RPS6KA3, RPS6KC1, ULK1, HDAC7, STK4, CCND2, NEK3, ROCK2, CPSF3, TRIB1, HIPK3, PHLPP2, LYN, PRKCG, NEK9, TAOK2, CCND1,
TASOR2, AKT3, CSNK2A2, MAPK3, HACE1, PPFIA4, SAAL1, ANKRD50, PLK3, STK3, CLASP2, SRPK1, VRK3, KIDINS220, CAMK2D, PRKCZ, VPS11, FLT1, PRKAR2A, IRAK4, CDK18, TTK, MAPKAPK3, PTK6, DYNLL1,
KSR1, TBCK, TSSK6, CDK1, PPP2CA, NRK, AAK1, MAP2K1, FOS, EPHA5, EIF2AK1, MAP3K5, CDC42BPB, FGFR2, SRC, ABL1, EPHA4, RPS6KA1, CDK13, LATS1, DYRK1B, ROCK1, RPS6KA2, YWHAQ, TSSK1B,
DLG5, CDKL1, PRKY, YWHAE, RPS6KA6, MAP3K6, RIPK2, CDK20, NUAK1, MAP3K11, CHGB, SIK1, CDK7, CSNK1A1, DYRK4, TRIB2, FYN, CCNT1, CHEK2, ACVR1, CDC7, TLK2, WNK2, PAK6, PDPK2P,
MARK2, MAP2, WNK3, MAPK15, FGFR1, CSNK1D, CAMK2A, MAP3K2, PKN1, PAN3, MAPKAPK2, ANKRD7, GRK2, BMPR2, MATK, GRB2, STRADB, PPP2CB, MAPK1, TMEM17, CHEK1, CLK3, CLK4, CAMKK1, PRKD3,
PRKCD, MYLK2, EIF2AK2, STRADA, SGK3, CLK1, JAK3, USP21, STK24, SGK1, CDK9, SRPK2, ABI1, PBK, SCYL2, ANKRD36, ANKRD28, CDC42BPA, PIM2, LARP4, NTRK1, TLK1, CSNK2A1, ATP6V0C, GABPB1,
MKNK2, MAK, ANKRD10, FBXW11, PTPN11, CASQ2, MAPK6, TNIK, HDAC5, NIM1K, CDK12, PRKCI, TBK1, NEK4, BTRC, UHMK1, MAP3K10, CDK11B, MAP4K5, CTBP2, CDKL3, BUB1B, ARAF, DAPK3, SPEG,
MAP3K13, LATS2, NEK5, DAPK1, AKT1, ERN2, GAK, KIF13A, CAMK2G, CSNK1G1, TNK2, PSKH1, NUAK2, EPHA2, MAP3K20, PAK1, PRKCB, NEK11, MAST3, STK17B, FANCF, MAPKAPK5, TRIB3, NEK8, ESR1,
DYRK1A, DDR2, CDKL2, BRSK2, TSSK4, ASB13, NEK10, GSK3A, RYK, TERF2, YWHAZ, VCP, STK39, GRK5, RAF1, RIPK3, BRCA1, MARK3, PIK3R4, ANKRD17, LMTK2, FGFR4, MAPK11, PPP2R5E, IKBKB,
PRKD2, NRBP1, SLK, CAMK2B, PKP2, STK32B, LIMK1, CDK2, DCLK2, JAK1, MAP4K1, RPS6KA4, PXK, SCYL3, TAOK1, ZMYND8, GAB1, CPSF4, MYLK, NLK, PTK7, CUL3, HDAC4, LRRK1, HIPK1,
CILK1, MAP2K7, CDK4, TTR, PPP1R12A, MAST1, GRK6, RIOK3, MARK4, MAPK14, PPM1B, TRIM28, CHUK, MADD, CAPZB, MAPT, ILK, CDK11A, MASTL, NEK2, ALK, CCNB1, HIPK2, SFN, PDPK1,
CDC42BPG, NEK6, PTK2, CDK3, WNK1, IKBKE, STAT1, GSK3B, LTK, CAMK1, PRKACA, ULK2, RIPK1, HSP90AA1, LRRK2, MAPK8
